NEUROG3 (Homo sapiens): relations recorded in MSigDB transcription factor motif sets

NEUROG3 has its expression controlled by FOXN1; GATA1; GTF2A1; GTF2A2; HNF1A; LEF1; MAX; MAZ; MYB; MYC; OR5I1; PBX1; REPIN1; TFAP4; ZBTB18.